Lymphoma, Small Cleaved-Cell, Follicular
Homo sapiens, DisGeNET, all sources

UMLS: C0079765
Class: Neoplastic Process

Score 0.3 or more (15):
BCL2, ATP6V1B2, ATP6AP1, CREBBP, EBF1, EZH2, KDSR, IFNA2, MTHFR, MTR, MYD88, TNFAIP3, TYMS, KMT2D, RRAGC

Score below 0.1, mostly text-mined (6):
CCND1, CD5, CDK4, MME, SELL, DLEU1
